Organism: Mus musculus
Source: Mouse Genome Informatics, Mammalian Phenotype annotations of single-gene genotypes

Genes whose perturbation gives this phenotype (6):
- Il6 (interleukin 6): Il6<tm1Kopf>/Il6<tm1Kopf> PMID:8127368
- Plat (plasminogen activator, tissue): Plat<tm1Mlg>/Plat<tm1Mlg> PMID:10880388; Plat<tm1Mlg>/Plat<tm1Mlg> PMID:11891190
- Plau (plasminogen activator, urokinase): Plau<tm1Mlg>/Plau<tm1Mlg> PMID:10880388; Plau<tm1Mlg>/Plau<tm1Mlg> PMID:11238111
- Plg (plasminogen): Plg<tm1Dco>/Plg<tm1Dco> PMID:12657615
- Serpine2 (serine (or cysteine) peptidase inhibitor, clade E, member 2): Serpine2<tm1Dmn>/Serpine2<tm1Dmn> PMID:17409116
- Tfpi (tissue factor pathway inhibitor): Tfpi<tm1Gjb>/Tfpi<tm1Gjb> PMID:9819035

Further genes annotated to more specific terms (18):
- Bmal1 (basic helix-loop-helix ARNT like 1)
- Creb3l3 (cAMP responsive element binding protein 3-like 3)
- Crp (C-reactive protein, pentraxin-related)
- Fga (fibrinogen alpha chain)
- Fgg (fibrinogen gamma chain)
- Gpr21 (G protein-coupled receptor 21)
- hlb258
- Hrg (histidine-rich glycoprotein)
- Il1r1 (interleukin 1 receptor, type I)
- Il1rn (interleukin 1 receptor antagonist)
- Il6ra (interleukin 6 receptor, alpha)
- Lif (leukemia inhibitory factor)
- Phex (phosphate regulating endopeptidase homolog, X-linked)
- Prf1 (perforin 1 (pore forming protein))
- Ptger4 (prostaglandin E receptor 4 (subtype EP4))
- Ptpn6 (protein tyrosine phosphatase, non-receptor type 6)
- Saa3 (serum amyloid A 3)
- Yod1 (YOD1 deubiquitinase)

Phenotype: abnormal acute phase protein level
deviation from the normal levels of the series of proteins found in the blood shortly after infection and which participate in the early phases of host defense against infection
Identifier: MP:0010211
Parent terms: is a abnormal innate immunity; is a abnormal immune serum protein physiology; is a abnormal protein level
Child terms with annotated genes: abnormal circulating C-reactive protein level (2); abnormal circulating fibrinogen level (8); abnormal circulating serum amyloid protein level (9); increased acute phase protein level (6); decreased acute phase protein level (11)
